Organism: Homo sapiens
Source: Enrichr library PFOCR Pathways 2023
Set type: genes read from a pathway figure of a published paper
Resource: https://pfocr.wikipathways.org/

Genes (10):
- CASP3 (caspase 3)
- CASP8 (caspase 8)
- GSDMB (gasdermin B)
- GSDMC (gasdermin C)
- GSDMC2
- GSDMC3
- GSDMC4
- GSDME (gasdermin E)
- GZMA (granzyme A)
- GZMB (granzyme B)

Set: PMC7794676 F5
Study: PMC7794676
